combined cellular and humoral immune defects with granulomas
Danio rerio, Alliance of Genome Resources disease annotations

A combined immunodeficiency characterized by combined cellular and humoral deficiencies and multiple granulomas that has material basis in homozyous or compound heterozygous mutation in the RAG1 gene or the RAG2 gene on chromosome 11p12.

Identifier: DOID:0112253
Synonyms: CCHIDG; CID due to RAG 1/2 deficiency; combined immunodeficiency due to RAG 1/2 deficiency; combined immunodeficiency with granulomatosis; COMBINED IMMUNODEFICIENCY WITH SKIN GRANULOMAS
Parent terms: is a autosomal recessive disease; is a combined immunodeficiency; is a chronic granulomatous disease
Evidence codes: IEA electronic annotation

Associated genes (2):
- rag1 (recombination activating 1): implicated via orthology, IEA based on RAG1 (Hsa)
- rag2 (recombination activating gene 2): implicated via orthology, IEA based on RAG2 (Hsa)
